GO term: phosphoglycerate mutase activity
Species: Sus scrofa
Database: Gene Ontology annotations
Description: Catalysis of the reaction: (2R)-2-phosphoglycerate = (2R)-3-phosphoglycerate.
Identifier: GO:0004619
Synonyms: PGM
Parent terms: is a intramolecular phosphotransferase activity
Aspect: molecular function
Evidence codes: IBA biological aspect of ancestor; IEA electronic annotation

Genes annotated directly (3):
- BPGM (bisphosphoglycerate mutase): enables, IEA
- PGAM1 (phosphoglycerate mutase 1): enables, IEA; IBA
- PGAM2 (phosphoglycerate mutase 2): enables, IEA
